trochlear nerve formation
Homo sapiens, Gene Ontology annotations

The process that gives rise to the trochlear nerve. This process pertains to the initial formation of a structure from unspecified parts. The trochlear nerve is a motor nerve and is the only cranial nerve to exit the brain dorsally. The trochlear nerve innervates the superior oblique muscle.

Identifier: GO:0021642
Parent terms: is a cranial nerve formation; part of trochlear nerve morphogenesis
Aspect: biological process
Evidence codes: IEA electronic annotation

Genes annotated directly (1):
- PHOX2A (paired like homeobox 2A): involved in, IEA
